Gene list: tubulobulbar complex
Species: Homo sapiens
Database: Harmonizome dataset COMPARTMENTS Text-mining Protein Localization Evidence Scores
Description: Actin-based structures involved in establishing close contact between Sertoli-Sertoli cells or Sertoli-spermatids in the seminiferous tubules of the testes. (Gene Ontology, GO_0036284)
Set type: cellular component
Association: protein-cellular component associations from automated text-mining of biomedical literature
Measurement: association by text-mining

Genes (133):
CDC16, USP6, TBC1D10A, TBC1D15, TBC1D2, GRTP1, TBC1D1, TBC1D3F, TBC1D3, TBC1D10B, SGSM1, TBC1D13, TBC1D4, EVI5, NECTIN2, EVI5L, TBC1D7, TBC1D9B, TBC1D20, RAB35, ARF6, SGSM2, TBC1D10C, TBC1D32, TBC1D14,
TBC1D17, TBCA, LMO7, NECTIN3, RUNDC3A, PITPNM1, SP9, TBC1D24, EDNRA, TYR, TBC1D26, UCHL3, RAB10, RABGAP1, TBC1D5, NCDN, RAB36, DPEP1, RAB9A, SERPINA7, TBCC, RAB1A, SGSM3, RAB8A, RAB13,
TAAR1, ERBIN, RAB5A, AMIGO2, ETNK1, RAB27A, RAB11A, IL5, EPS8, JAM2, CLDN11, GREM1, TBCB, CTTN, NHERF1, RAB2A, ACAP1, MS4A2, TBCD, DNM3, RAB22A, ACTR3, ARHGAP17, RAB23, RD3,
SHD, AFDN, DUOXA1, RAB4A, NOB1, RAB11B, MTMR2, RASA1, CHM, PSTPIP1, RAB34, EDNRB, CDK20, PHF20, ARL2, EEA1, IL2, MAPRE2, JAM3, RAB43, BTNL2, TFCP2, RAB6A, NECTIN1, TBP,
GGA3, TBCE, ITGA4, TRH, SFTPA1, MARVELD2, VPS29, ATP6AP1, CNTLN, CDKN2A, IL23A, PHGDH, RAB40AL, CEP290, CD4, RAB27B, ACTR2, SCX, RAB3A, RUNX1T1, E2F1, GPR176, CLTC, TUB, ABCB6,
DAND5, MADCAM1, CHIT1, CCNA2, WASL, NHERF2, ALB, UBC
